# abnormally increased area of blastopore

Organism: Xenopus laevis
Source: Xenbase phenotype annotations

Abnormal(ly) increased area of blastopore (Temporary definition).

Genes whose perturbation gives this phenotype (2):
- zic3.S (Zic family member 3 S homeolog): morpholino injection PMID:22285814
- zic3.L (Zic family member 3 L homeolog): morpholino injection PMID:22285814

Identifier: XPO:0115435
